# multicellular organismal-level homeostasis

Organism: Mus musculus
Source: Gene Ontology annotations
Aspect: biological process
Further genes annotated only to more specific terms: 833
Evidence codes: IEA electronic annotation; IMP mutant phenotype

Any process involved in the maintenance of an internal steady state at the level of the multicellular organism.

Genes annotated directly (5):
- Lipa (lipase A, lysosomal acid type): acts upstream of or within, IMP PMID:19179613
- Ndn (necdin, MAGE family member): acts upstream of or within, IMP PMID:10508517
- Ppp1r13l (protein phosphatase 1, regulatory subunit 13 like): acts upstream of or within, IMP PMID:15661756
- Tns2 (tensin 2): acts upstream of or within, IMP PMID:10823724
- Umod (uromodulin): acts upstream of or within, IMP PMID:29145399

Genes annotated directly: involved in, IEA (5):
Dll1 Nr1d1 Nr1d2 Poc1b Ppargc1a

Identifier: GO:0048871
Parent terms: is a multicellular organismal process; is a homeostatic process
Child terms with annotated genes: temperature homeostasis (78); tissue homeostasis (265); homeostasis of number of cells (381); anatomical structure homeostasis (265); energy homeostasis (158); multicellular organismal-level chemical homeostasis (95)
